# mir124

Organism: Homo sapiens
Source: Harmonizome dataset GeneRIF Biological Term Annotations
Set type: biological term
Association: gene-biological term associations from literature-supported statements describing functions of genes
Measurement: association by literature curation

Genes (48):
AGO2, AMOTL1, AR, BACE1, CLOCK, EGFR, EZH2, FAS, FLOT1, HNF4A, IL7, IQGAP1, MAPK1, MAPK14, MAPK3, MIR122, MIR124-1, MIR124-2, MIR124-3, MIR126, MIR135A1, MIR137, MIR147A, MIR193A, MIR203A,
MIR214, MIR340, MIR9-1, MIR96, NFKB1, NR3C2, PCSK6, PIK3CA, PKM, PLAU, PPP1R13L, PRRX1, PTBP1, RAB27A, RAB38, RAC1, ROCK1, SLC16A1, SMYD3, SOS1, SPHK1, STAT3, TGFA
